Organism: Gallus gallus
Source: miRDB v6.0
Method: targets predicted by MirTarget, scored from 50 to 100; a score above 80 is most likely real

Predicted targets, score 80 to 90 (16):
- MATN4 (matrilin 4)
- RHOBTB1 (Rho related BTB domain containing 1)
- AIM1 (absent in melanoma 1)
- PPFIA1 (PTPRF interacting protein alpha 1)
- TOM1L1 (target of myb1 like 1 membrane trafficking protein)
- ABTB1 (ankyrin repeat and BTB domain containing 1)
- C16orf52 (C16orf52 homolog)
- SELENOF (selenoprotein F)
- TLCD2 (TLC domain containing 2)
- SLIT2 (slit guidance ligand 2)
- SMAP1 (small ArfGAP 1)
- SMNDC1 (survival motor neuron domain containing 1)
- PEAK1 (pseudopodium enriched atypical kinase 1)
- DCBLD2 (discoidin, CUB and LCCL domain containing 2)
- ZFHX4 (zinc finger homeobox 4)
- CFAP97 (cilia and flagella associated protein 97)

Predicted targets, score 90 to 100 (4):
GNPNAT1, ITM2A, HSD3B7L, PLCB4

Transcript models since retired from RefSeq, score 80 or more (26):
XM_001233410 XM_004949280 XM_004949281 XM_004949282 XM_004949283 XM_004949285 XM_004949286 XM_015276560 XM_015278735 XM_015278736 XM_015278738 XM_015278739 XM_015278740 XM_015278742 XM_015280443 XM_015280444 XM_015280445 XM_015280446 XM_015280448 XM_015280450 XM_015284542 XM_015286879 XM_015288129 XM_015295865 XM_015296049
XM_421005

microRNA: gga-miR-135a-1-3p
